# NR1D1 (nuclear receptor subfamily 1 group D member 1)

Organism: Homo sapiens
Source: ChEA3 tissue library, breast
Content: genes co-expressed with the factor in samples of this tissue

Co-expressed genes (300):
RPSAP4 HERC3 OR8B6P RP1-168P16.3 RP11-136H13.2 ELMO2 PIGHP1 MYL6P4 GFI1 NCAPH2 RPSAP18 OFD1P15Y CTC-250P20.2 RPSAP42 RP11-747H12.5 RP11-435F17.3 RPL17P2 RP4-635A23.3 ZNF807P EIF4EP4 RP1-13D10.3 ZNF735 RP11-24C14.1 PHF5AP1 COX4I1P2
OR8B7P RPL21P11 RP11-574F21.3 F11R RP11-635N19.2 RP11-77K12.1 SFT2D3 THEM7P TMEM221 RP11-690I21.3 HNRNPA1P34 RP4-725G10.3 RPL17P44 VN1R46P RP11-226L15.1 SYT11 RP11-290D2.5 TPT1P7 ANGPT4 AC064836.3 TAS2R62P RPSAP21 RPL23AP71 RP11-97C18.1 RPSAP74
RP3-399J4.4 CAMK4 CHIAP2 RP11-618P13.1 RP11-325L12.5 IL6STP1 RP13-235E23.1 JUNB RP11-184C23.4 HCLS1 RP1-317E23.6 SDCBPP3 RP11-481E4.1 KLRG1 RP11-397G5.2 HNRNPA1P21 AC037459.4 RP11-400K9.1 RP11-956J14.2 TPT1P10 ZNF479 FRMD4B PP2D1 ACAP1 HSPA8P11
RP11-697H10.1 ZNF408 RPL10AP3 NECAP1 SEC31A PZP2P TPT1P14 USP12PY AC109815.2 ZNF610 RSPH4A ACP4 RPL32P34 RP11-574M7.2 RPL3P7 MTND5P2 RP13-726E6.2 PABPC1P9 RP11-216N21.1 QRICH1 TMCC3 BCL6 SETD2 RP11-108F13.2 RP11-433P17.1
ARMCX4 PPIAP15 RPL23AP55 XXYAC-YRM2136_A.2 AC027612.3 RP11-341D18.6 BCL7B RP11-137N23.1 RPL3P12 SPDYE21 RP11-255H23.2 DDX59 RP11-38C17.1 CTD-2160D9.1 RPL23AP11 AC144530.1 VENTXP4 RP11-646D13.1 AC015688.3 GS1-531I17.3 RP11-391L3.5 DBN1 RP5-827C21.1 TPT1P2 SPATA21
RAC2 RP11-404O13.4 TMUB1 RPS7P12 KMT2C RP11-216N21.2 ABC7-42391500H16.4 AGPS PTCH1 CTD-2349P21.1 RPSAP76 TMEM170A RP4-742C19.12 RPS24P16 AC092798.2 RP11-745A24.1 PTDSS1 CCDC9 ZC3HAV1L SIK3 GRM6 TMEM145 RPL32P9 PLA2G15 SMCO1
NUP210L RP1-203P18.1 RP11-281P11.1 NDOR1 RPSAP47 CA11 TPT1P5 RPL7L1P3 PPIAP21 TBX21 ADAD2 TVP23CP1 RPL17P33 RP11-411B10.4 AC019050.1 XAB2 OR8B1P RPL23AP74 SPTBN5 NOTCH2P1 GOLGA5P1 MKRN9P GZMA AC004158.1 API5P1
THRA SERBP1P1 AC007969.5 NDUFS3 MOV10L1 RPL3P11 FO538757.1 RP11-383G10.3 EEF1DP1 MTCO1P11 ADRA2B CARF PPARG DNAH10 RPSAP19 TPRX1 CCR7 ARAP1 DENND6A RPL3P3 HSPH1 RP11-572F4.1 PPIAP25 DBP HNRNPLP2
RP11-111H13.1 HLA-T RPS15P5 RP1-290I10.2 ZNF679 ZNF721 IL12RB1 CCR8 ASTL TOE1 BRD1 APLF CHRM5 MED11 RP11-106J23.1 MAT2A ZNF137P DCAF4L1 RP5-882O7.4 RP11-360O19.5 SPDYE18 CTDNEP1 FAM53C ADSS1 RP11-64C12.3
PRPS1 BICD2 CTD-2370N5.3 RP11-624L12.1 KRT17P6 BCL2L11 BBIP1 RP11-177B4.1 ALDOC FAM197Y6 TAB1 FAM197Y2 ILKAP KCNA7 WDR38 AC092933.4 GPR25 RNF40 SLX1B ZNF574 CYCSP52 ARL6IP1P2 WNT10A KATNIP DUOX2
AC007679.1 TPT1P9 RPSAP61 TOMM20P4 HSPA8P4 N4BP1 ZHX2 MEF2D LRRC74BNL PA2G4P3 RPL3P10 AC068491.3 SLX1A SPATA31G1 SDR16C6P CTSE RP11-613M5.2 KIF9 RPL23AP19 RP4-614C10.3 WASH3P RP1-4G17.5 TRAV26-2 RP11-25H11.1 MGRN1
PIM1 CDIPT SCARF2 SEMA4A RP11-452N17.1 ALG1 PPP2R3B RP11-2C24.9 AC020983.5 EFNA1 CATIP RPS4XP1 AC079834.1 TMEM233 PPIAP13 RP11-215A21.2 APBB1 HSPA8P9 RAB3IL1 TSEN2 RP11-267J23.1 AC009963.6 HNRNPCP4 ZNF296 RPL13AP6
